# cell-extracellular matrix signaling pathway

Organism: Rattus norvegicus
Source: Rat Genome Database Pathway Ontology annotations
Evidence codes: IEA electronic annotation

Cell-extracellular matrix signaling pathway conveys information between cells and components of the extracellular matrix using cell adhesion molecules.

Genes annotated directly: IEA from KEGG (73):
Agrn, Cd36, Cd36l1, Cd44, Cd47, Chad, Col11a1, Col11a2, Col1a1, Col1a2, Col2a1, Col3a1, Col4a1, Col4a2, Col4a5, Col5a1, Col5a2, Col5a3, Col6a1, Col6a2, Col6a3, Col6a6, Comp, Dag1, Fn1,
Gp1ba, Gp1bb, Gp5, Gp9, Hmmr, Ibsp, Itga1, Itga10, Itga11, Itga2, Itga2b, Itga4, Itga5, Itga6, Itga7, Itga9, Itgb1, Itgb3, Itgb4, Itgb5, Itgb6, Itgb7, Itgb8, Lama1, Lama2,
Lama5, Lamb2, Lamb3, Lamc1, Lamc2, Lamc3, Reln, Sdc1, Sdc2, Sdc3, Sdc4, Spp1, Sv2a, Sv2b, Sv2c, Thbs1, Thbs2, Thbs4, Tnc, Tnn, Tnr, Vtn, Vwf

Further genes annotated to more specific terms (83):
Cxcr4, Nf1, Egfr, Met, Rack1, Kng2, Col15a1, Fgf2, Mc4r, Mmp2, Col8a1, Adam12, Mapk8, Plg, Col12a1, Aph1b, Mmp1, F2, Lama3, Col4a3, Rasa1, Col7a1, Kng1, Hgf, Ppib,
Actn1, Tnfrsf13b, Bax, Csf2, Col8a2, Col10a1, Ncan, Rhoa, Cdk15, Cask, Casp3, Cttn, Mapk1, Col4a4, Prkcd, Col9a3, Sdcbp, Col16a1, Ptn, Psenen, Bsg, Pomc, Fgf6, Trappc4, Col17a1,
Mmp7, Cxcl12, Mdk, Tfpi, Ephb2, Mapk3, Ncstn, Col14a1, Epb41, Ccl5, Hpse, Col13a1, Prkca, Prkaca, Cav2, Col4a6, Src, Aph1a, Col9a2, Col9a1, Hras, Dnm2, Nudt16l1, Gipc1, Agrp,
Psen1, Rac1, Fyn, Fzd7, Mmp9, Ezr, Tgfb1, Fgfr1

Identifier: PW:0000646
Parent terms: is a cell adhesion signaling pathway
Child terms with annotated genes: syndecan signaling pathway (108)
